Cell type: Cholangiocytes, Olfactory bulb
Species: Mus musculus
Database: singleCellBase
Papers: Investigating higher-order interactions in single-cell data with scHOT
Tissue: Olfactory bulb

Markers, PMID 32661426 (1):
Epcam
